GO term: organelle
Species: Gallus gallus
Database: Gene Ontology annotations
Description: Organized structure of distinctive morphology and function. Includes the nucleus, mitochondria, plastids, vacuoles, vesicles, ribosomes and the cytoskeleton, and prokaryotic structures such as anammoxosomes and pirellulosomes. Excludes the plasma membrane.
Identifier: GO:0043226
Parent terms: is a cellular anatomical structure
Child terms with annotated genes: organellar ribosome (64); membrane-bounded organelle (8573); membraneless organelle (3639); intracellular organelle (9355); extracellular organelle (74); organelle lumen (2818); organelle membrane contact site (40); kinocilium (8); postsynaptic specialization (226)
Aspect: cellular component
Further genes annotated only to more specific terms: 9582
Evidence codes: IEA electronic annotation

Genes annotated directly: located in, IEA (38):
- INPP4A (inositol polyphosphate-4-phosphatase type I A)
- CACNG2 (calcium voltage-gated channel auxiliary subunit gamma 2)
- GRIN2C (glutamate ionotropic receptor NMDA type subunit 2C)
- OSBPL3 (oxysterol binding protein like 3)
- SYNPO2 (synaptopodin 2)
- PCLO (piccolo presynaptic cytomatrix protein)
- CYLD (CYLD lysine 63 deubiquitinase)
- ERBB2 (erb-b2 receptor tyrosine kinase 2)
- MPP2 (membrane palmitoylated protein 2)
- PKP4 (plakophilin 4)
- SYNPO (synaptopodin)
- CAMK2A (calcium/calmodulin dependent protein kinase II alpha)
- CACNG3 (calcium voltage-gated channel auxiliary subunit gamma 3)
- ERBB4 (erb-b2 receptor tyrosine kinase 4)
- SYNCRIP (synaptotagmin binding cytoplasmic RNA interacting protein)
- RPS6KC1 (ribosomal protein S6 kinase C1)
- BSN (bassoon presynaptic cytomatrix protein)
- OSBPL6 (oxysterol binding protein like 6)
- DAPK1 (death-associated protein kinase 1)
- GRIN3A (glutamate ionotropic receptor NMDA type subunit 3A)
- NOTCH2 (notch 2)
- OSBPL7 (oxysterol binding protein like 7)
- CAMK2G (calcium/calmodulin dependent protein kinase II gamma)
- FBXO45 (F-box protein 45)
- MPP6 (membrane palmitoylated protein 6)
- CAMK2D (calcium/calmodulin dependent protein kinase II delta)
- DROSHA (drosha ribonuclease III)
- HNRNPR (heterogeneous nuclear ribonucleoprotein R)
- MYO7L2 (myosin-7-like 2)
- DGCR8 (DGCR8, microprocessor complex subunit)
- P13538
- PITPNC1 (phosphatidylinositol transfer protein cytoplasmic 1)
- HSPA4 (heat shock protein family A (Hsp70) member 4)
- OSBPL5 (oxysterol binding protein like 5)
- SYNPO2L (synaptopodin 2 like)
- EFCAB2 (EF-hand calcium binding domain 2)
- ANK3 (ankyrin 3)
- DCDC2B (doublecortin domain containing 2B)
